# large ribosomal subunit rRNA binding

Organism: Homo sapiens
Source: Gene Ontology annotations
Aspect: molecular function
Evidence codes: IBA biological aspect of ancestor; IDA direct assay

Binding to large ribosomal subunit RNA (LSU rRNA), a constituent of the large ribosomal subunit. In S. cerevisiae, this is the 25S rRNA.

Genes annotated directly (1):
- DDX55 (DEAD-box helicase 55): enables, IDA PMID:33048000

Genes annotated directly: enables, IBA (7):
BOP1 MRPL11 PES1 RPL12 RPL23 RPLP0 RPLP0P6

Further genes annotated to more specific terms (4):
MTERF4, MTG2, NSUN4, RPUSD4

Identifier: GO:0070180
Synonyms: 25S rRNA binding; LSU rRNA binding
Parent terms: is a rRNA binding
Child terms with annotated genes: mitochondrial ribosomal large subunit rRNA binding (4)
